fatty-acyl-CoA synthase activity
Schizosaccharomyces pombe, Gene Ontology annotations

Catalysis of the reaction: acetyl-CoA + n malonyl-CoA + 2n NADH + 2n NADPH + 4n H+ = a long-chain acyl-CoA + n CoA + n CO2 + 2n NAD+ + 2n NADP+.

Identifier: GO:0004321
Synonyms: fatty acyl CoA synthase activity
Parent terms: is a acyltransferase activity, transferring groups other than amino-acyl groups
Aspect: molecular function
Evidence codes: IDA direct assay; IEA electronic annotation; NAS non-traceable author statement

Genes annotated directly (2):
- fas1 (fatty acid synthase beta subunit Fas1): enables, NAS; IEA
- fas2 (fatty acid synthase alpha subunit Fas2): enables, IEA

Complexes and other annotated entities (1):
- Fatty-acyl-CoA synthase: enables, IDA PMID:9693066
